Organism: Homo sapiens
Source: Harmonizome dataset GWAS Catalog SNP-Phenotype Associations
Set type: phenotype
Association: gene-phenotype associations by manual GWAS curation
Measurement: genetic association by data aggregation from genome-wide association and other genetic association studies

Genes (12):
COBLL1 LOC157273 GCKR PDGFC PEPD SYN2 PPARG AKAP6 SULF1 LOC101927216 TCF7L2 PTCHD3

Gene set: Fasting insulin-related traits (interaction with BMI)
Link: https://www.ebi.ac.uk/gwas/search?query=Fasting insulin-related traits (interaction with BMI)
